Invasive Cutaneous Melanoma
Homo sapiens, Harmonizome dataset DisGeNET Gene-Disease Associations

Link: https://www.disgenet.org/browser/0/1/0/C1708565
Set type: disease
Association: gene-disease associations curated from genetic association studies
Measurement: genetic association by data aggregation from genome-wide association and other genetic association studies

Genes (21):
- ACTN4 (actinin alpha 4)
- AKT3 (AKT serine/threonine kinase 3)
- BRAF (B-Raf proto-oncogene, serine/threonine kinase)
- CD207 (CD207 molecule)
- CD82 (CD82 molecule)
- CDK4 (cyclin dependent kinase 4)
- CDKN2A (cyclin dependent kinase inhibitor 2A)
- DDX11 (DEAD/H-box helicase 11)
- IRF4 (interferon regulatory factor 4)
- MMP1 (matrix metallopeptidase 1)
- NRAS (NRAS proto-oncogene, GTPase)
- ORAI1 (ORAI calcium release-activated calcium modulator 1)
- PLA2G6 (phospholipase A2 group VI)
- POSTN (periostin)
- PTX3 (pentraxin 3)
- RND3 (Rho family GTPase 3)
- SMAD3 (SMAD family member 3)
- SMAD7 (SMAD family member 7)
- SOX10 (SRY-box transcription factor 10)
- STAT3 (signal transducer and activator of transcription 3)
- STIM1 (stromal interaction molecule 1)
